# BPH-1

Organism: Homo sapiens
Source: Harmonizome dataset Sanger Dependency Map Cancer Cell Line Proteomics
Set type: cell line
Association: gene-cell line associations by differential expression of genes across cell lines
Measurement: protein expression by mass spectrometry

cell line derived from Non-Cancerous Normal (Cell Model Passports, SIDM00964)

Higher abundance (98):
WDR12, PWP1, SRGAP2, AMOT, LAMB3, GNL2, GLYCTK, LENG1, UTP18, CHMP7, DDX24, KHK, PPAN, DDX56, KRT5, SRSF9, THBS1, LEMD3, RAB21, RBMX, WDR36, REXO4, NOP56, IPO9, NOL10,
SMU1, NOP58, KRR1, KRT14, RPL7L1, HRAS, NUP205, LAMA3, ABT1, NT5DC1, KLC4, NOP10, NUP133, NOL6, TRA2B, TOP1, ATP2A2, LRRC8A, WDR74, C20orf204, NEO1, DCAF13, JAM3, UTP20, CHLSN,
RRP1, RRP8, RPS19BP1, HIRIP3, DNAJC7, PES1, NEDE, ANKFY1, CCDC117, LAMC2, KRT17, GOPC, RBM14, RPF1, SHTN1, KRT77, PTGS2, PML, POLR1E, IKBKG, ERC1, MYBBP1A, TSPYL1, NOP9, DDX27,
NOC2L, RSL1D1, RRP1B, DDX47, PTPRK, PTBP1, NAT10, NUP35, BOP1, EXOSC9, FABP5P11, SURF6, TBL3, RRP15, PLRG1, GNG10, HS1BP3, NUP93, XPNPEP1, NUP188, NUP107, LMNB2, ITGA6

Lower abundance (100):
- RPS29 (ribosomal protein S29)
- CHMP1B (charged multivesicular body protein 1B)
- FLJ31662
- RBM47 (RNA binding motif protein 47)
- RPS19 (ribosomal protein S19)
- EIF3L (eukaryotic translation initiation factor 3 subunit L)
- PSMD6 (proteasome 26S subunit, non-ATPase 6)
- PPIA (peptidylprolyl isomerase A)
- EIF5A (eukaryotic translation initiation factor 5A)
- APC2 (APC regulator of Wnt signaling pathway 2)
- EIF3B (eukaryotic translation initiation factor 3 subunit B)
- ASPSCR1 (ASPSCR1 tether for SLC2A4, UBX domain containing)
- PTGES3 (prostaglandin E synthase 3)
- SRI (sorcin)
- EIF4B (eukaryotic translation initiation factor 4B)
- CYFIP1 (cytoplasmic FMR1 interacting protein 1)
- COQ8B (coenzyme Q8B)
- EIF2A (eukaryotic translation initiation factor 2A)
- GGA3 (golgi associated, gamma adaptin ear containing, ARF binding protein 3)
- EEF1B2 (eukaryotic translation elongation factor 1 beta 2)
- PPM1G (protein phosphatase, Mg2+/Mn2+ dependent 1G)
- POLR1G (RNA polymerase I subunit G)
- YWHAH (tyrosine 3-monooxygenase/tryptophan 5-monooxygenase activation protein eta)
- SNX2 (sorting nexin 2)
- ABCE1 (ATP binding cassette subfamily E member 1)
- PHF23 (PHD finger protein 23)
- RNF31 (ring finger protein 31)
- BLVRA (biliverdin reductase A)
- GRB2 (growth factor receptor bound protein 2)
- LOC105374685 (uncharacterized LOC105374685)
- VIP (vasoactive intestinal peptide)
- NMT1 (N-myristoyltransferase 1)
- GALK1 (galactokinase 1)
- HPYR1 (Helicobacter pylori responsive 1)
- PGM1 (phosphoglucomutase 1)
- SCO2 (synthesis of cytochrome C oxidase 2)
- RANBP9 (RAN binding protein 9)
- ARCN1 (archain 1 coat protein complex I subunit delta)
- RPSA (ribosomal protein SA)
- LOC646034
- RPS20 (ribosomal protein S20)
- FKBP3 (FKBP prolyl isomerase 3)
- NSFL1C (NSFL1 cofactor)
- ATP11C (ATPase phospholipid transporting 11C (ATP11C blood group))
- GLCE (glucuronic acid epimerase)
- TUBA4B (tubulin alpha 4b)
- SLC25A19 (solute carrier family 25 member 19)
- EIF3I (eukaryotic translation initiation factor 3 subunit I)
- ZNF512 (zinc finger protein 512)
- SERBP1 (SERPINE1 mRNA binding protein 1)
- SEC24C (SEC24 homolog C, COPII component)
- COPG2 (coat protein complex I subunit gamma 2)
- RNF126 (ring finger protein 126)
- FKBP4 (FKBP prolyl isomerase 4)
- GDI2 (GDP dissociation inhibitor 2)
- PFN1 (profilin 1)
- MCTS1 (MCTS1 re-initiation and release factor)
- PA2G4 (proliferation-associated 2G4)
- MAT2B (methionine adenosyltransferase 2 non-catalytic beta subunit)
- TUBB (tubulin beta class I)
- EIF3G (eukaryotic translation initiation factor 3 subunit G)
- SUB1 (SUB1 regulator of transcription)
- PAPSS1 (3'-phosphoadenosine 5'-phosphosulfate synthase 1)
- TUBB4B (tubulin beta 4B class IVb)
- LARP7 (La ribonucleoprotein 7, transcriptional regulator)
- ATIC (5-aminoimidazole-4-carboxamide ribonucleotide formyltransferase/IMP cyclohydrolase)
- PRCC (proline rich mitotic checkpoint control factor)
- LASP1 (LIM and SH3 protein 1)
- BZW1 (basic leucine zipper and W2 domains 1)
- KIF5B (kinesin family member 5B)
- STAMBP (STAM binding protein)
- RPS2 (ribosomal protein S2)
- COPA (coat protein complex I subunit alpha)
- PRDX6 (peroxiredoxin 6)
- LOC105371474
- SNX12 (sorting nexin 12)
- CLTA (clathrin light chain A)
- TSN (translin)
- RPS3 (ribosomal protein S3)
- YWHAE (tyrosine 3-monooxygenase/tryptophan 5-monooxygenase activation protein epsilon)
- EIF4H (eukaryotic translation initiation factor 4H)
- DCTN1 (dynactin subunit 1)
- PHAX (phosphorylated adaptor for RNA export)
- CRYBG1 (crystallin beta-gamma domain containing 1)
- RAB3GAP2 (RAB3 GTPase activating non-catalytic protein subunit 2)
- LARP1 (La ribonucleoprotein 1, translational regulator)
- TUBB4A (tubulin beta 4A class IVa)
- VARS1 (valyl-tRNA synthetase 1)
- RBX1 (ring-box 1)
- RPS6KA1 (ribosomal protein S6 kinase A1)
- CFL1 (cofilin 1)
- CHMP4B (charged multivesicular body protein 4B)
- UBXN1 (UBX domain protein 1)
- DCTN6 (dynactin subunit 6)
- TSG101 (tumor susceptibility 101)
- TPM3 (tropomyosin 3)
- GSR (glutathione-disulfide reductase)
- SEC61A1 (SEC61 translocon subunit alpha 1)
- GLOD4 (glyoxalase domain containing 4)
- CUL1 (cullin 1)

Link: https://cellmodelpassports.sanger.ac.uk/passports/SIDM00964
